# Charcot-Marie-Tooth disease type 4A

Organism: Homo sapiens
Source: Orphanet rare diseases and associated genes

A form of Charcot-Marie-Tooth disease type 4 characterized by early-onset (infancy to early childhood) of severe, rapidly progressing axonal, demyelinating, or intermediate sensorimotor neuropathy usually affecting first, and more severely, the distal lower extremities and later the proximal muscles and upper extremities. Nerve conduction velocities range from very slow to normal. Apart from the typical CMT phenotype (distal muscle weakness and atrophy, sensory loss, frequent pes cavus foot deformity), patients commonly present delayed motor development, vocal cord paresis, mild sensory loss, abolished deep tendon reflexes, and skeletal deformities.

Associated genes (1):
- GDAP1 (ganglioside induced differentiation associated protein 1): disease-causing germline mutation(s), PMID:20301711

Identifier: ORPHA:99948
Parent terms: is a Charcot-Marie-Tooth disease type 4
